# CHARGE syndrome

Organism: Homo sapiens
Source: Enrichr library Rare Diseases GeneRIF ARCHS4 Predictions
Set type: genes associated with a disease
Resource: https://www.ncbi.nlm.nih.gov/gene/about-generif

Genes (200):
DRAM1, SCAF8, MMP19, CEMIP2, APLP2, EPAS1, EMILIN2, EPB41L2, MGAT5, ZSWIM8, SNX9, ICAM1, PI4K2B, ABCC1, RIC1, RALGAPB, ASAH1, TRIO, MS4A3, SAMD4A, BAZ2A, CNOT1, N4BP1, SEC24D, CD68,
TM9SF3, RANBP2, MACF1, CLIC4, SIGLEC1, MDN1, EP300, EVC, CREBBP, ARHGAP31, PTPN1, AMPD3, FURIN, PGM5, STRN, SASH1, STAT3, BACH1, PBX2, PNPLA6, PKD2, PHRF1, PLD1, WDTC1, UBR5,
UGP2, ZFYVE26, CTSA, FNDC3B, WDFY3, CTSZ, ACTN1, GRN, WDR26, NDST1, JARID2, DNAJC13, SUPT6H, USP24, NUCB1, ARHGEF2, UGGT1, ZC3H7B, AKAP13, PDCD1LG2, LAMP1, NOTCH2, HDLBP, TNS1, RAPGEF1,
FAM20A, WNK1, TRIP12, CDC42BPB, KIF13A, CREB3L2, DOCK1, MYL9, SLC12A4, TMEM63B, KANK2, H6PD, LMO7, DSE, MFN2, PLEKHO2, NCOA4, CTNNB1, SLC6A6, VPS13D, B4GALT5, FLVCR2, SLC41A1, LRP1, PFKFB3,
TRAPPC10, LAMB2, TMEM131, SELENON, ATP13A3, AP5B1, HUWE1, EXOC6B, PLEKHM2, NSD1, LATS2, EHBP1L1, TJP2, ATP11A, SRRM2, FOSL2, TRIM71, ARHGEF11, PLXND1, BLTP2, RNF169, TSPAN9, HERC2, TMEM127, TNS3,
TECPR2, PIKFYVE, CTNNA1, CD274, HTT, WWC2, TMBIM1, GNS, SOCS3, TGOLN2, MYO9B, KHNYN, UBR4, DENND5A, ACIN1, ECPAS, ATP2A2, TNKS2, NFE2L1, CAST, TRIP10, TLN1, IGF2R, DDI2, USP12,
ZDHHC5, SFRP1, PICALM, FLNA, MMP14, MYH9, HLX, SIRPA, AFF1, RRBP1, MTOR, VCL, ANO6, PLCB3, RNF19B, ABL1, PCNX1, SRCAP, ATRN, TGFBR2, ARFGEF1, USO1, IGF2BP3, HSD17B4, TBC1D1,
EPG5, GTF2IP4, HIRA, MLEC, MAN2B1, PSME4, SNX33, TBC1D2B, SH3PXD2B, TJP1, CTNND1, PALM2AKAP2, KDM7A, TRAF1, PTPN12, MAPKAPK2, ADD1, KDM3B, SPTBN1, MGAT1, ARFGEF2, LARP1, ARHGAP10, TCF20, TPCN1
